pontocerebellar hypoplasia type 6
Saccharomyces cerevisiae S288C, Alliance of Genome Resources disease annotations

A pontocerebellar hypoplasia that is characterized by olivopontocerebellar hypoplasia and developmental delay, has material basis in autosomal recessive inheritance of mutation in the RARS2 gene.

Identifier: DOID:0060275
Synonyms: fatal infantile encephalopathy with mitochondrial respiratory chain defects; PCH6; RARS2-RELATED CONDITION
Parent terms: is a pontocerebellar hypoplasia
Evidence codes: IEA electronic annotation; ISS sequence or structural similarity

Associated genes (2):
- MSR1 (arginine--tRNA ligase MSR1): implicated via orthology, IEA based on RARS2 (Hsa) | implicated, ISS based on RARS2 (Hsa) PMID:22569581
- YDR341C (arginine--tRNA ligase): implicated via orthology, IEA based on RARS2 (Hsa)
